ZNF81 (zinc finger protein 81)
Homo sapiens, ChEA3, ARCHS4 co-expression library

Content: the 300 genes whose expression follows the factor's most closely across public RNA-seq samples

Co-expressed genes (300):
VN1R74P, VN1R8P, CMPK2, RPL7P28, TIGD1, RALGAPA1, RPEP5, B4GALNT2, MACF1, USP34, LRRC52, ZBTB37, SMG1, SMG1P1, VPS13B, RNF169, BIRC6, TET2, VPS13C, OR3A2, PTPRJ, KMT2C, TLR6, LNPEP, AVL9,
MTRNR2L8, HERC1, UTRN, MGA, SSH2, BLTP1, OR4C3, SEPHS1P7, APAF1, ATM, AP4E1, GOT1L1, NHLRC2, MTRNR2L1, NBPF6, ZNF460, SMCHD1, PCNX1, DICER1, WDFY3, GVINP1, TAOK1, PHTF2, CLCN3, SETX,
MESTP4, TM6SF1, MTRNR2L6, SFT2D2, FRYL, UBR2, ERBIN, SMG1P3, FSIP2, NFAT5, DOCK8, PRAMEF32P, KIAA1328, RPAP2, BRWD3, PCDHGA1, NIN, MBD5, DDHD1, IGKV3D-31, NSD1, MED13, ACAP2, MCTP2, MYO9A,
EPB41, SYNE1, ATP9B, TRIP12, VPS13D, EDF1, MBNL1, MTRNR2L12, ZNF767P, MTRNR2L10, LYST, FRK, DOCK10, LRBA, REV3L, ZNF280D, MED13L, CFLAR, MYCBP2, AFF4, GPATCH2L, USP15, RPL29, LRRK2, ADAM32,
MAP3K2, HELZ, TRPM7, GSG1, ERCC6, FER, GADL1, CCDC125, ZNF638, RLIM, SORL1, ASXL2, CYB5R4, KDM7A, ANKRD44, COX4I1, DOCK2, BRWD1, ATAD2B, COX8A, ZKSCAN8, APC, CEP192, PLCG2, KANSL1L,
ZNF37A, VPS8, HSD3BP4, R3HCC1L, KAT6A, PTAR1, NOTCH2NLA, SORBS3, DDX6, NAIP, SYNRG, RPL18, CAND1, RPL8, WDR74, GPX4, NUFIP2, PPIP5K2, BAZ2B, ECHS1, NRSN1, CLN5, APOL4, AKR1B15, KLHDC9,
OSBPL8, UBR4, BACH1, IGFL4, TAF1, ZNF483, DPYD, EXOC8, INPP4A, NFX1, RPL36, FAM228B, PHC3, ARL17A, DENND4C, NIPBL, BDP1, MYO3A, USP33, JMJD1C, TLE5, SERF2, TRAPPC3L, HTRA4, ASCC3,
ANKRD36BP2, CREBRF, STK33, RPS15, TRGV3, DST, MDH2, SDF4, DPP8, ASH1L, HTN1, ALPK1, UBN2, TNRC6B, GIPC1, ATP6V0C, RESF1, WNK1, COX5A, CD81, RNGTT, AKAP13, USF3, HELB, SZT2,
DMXL1, PANK3, FBXO15, POLR2L, NUCB1, STXBP5, JAK2, SHPRH, NDUFA13, USP24, SF3B1, ANAPC11, CD151, ATP5MF, ATP11B, COX6B1, WASHC4, ZDHHC17, MT-CO3, DOCK11, XRN1, PCM1, INTU, ALMS1, PELI1,
DMXL2, TACR2, TCP11L2, CR1, PUS7L, BLOC1S6, MED14, NME2, SLC22A14, CLASP1, ODF2L, SLC12A6, SPG11, CEP170, BRD10, NBPF19, N4BP2L2, RASSF2, ZNF292, ZNF772, ZNF407, ZC3H11A, TLR4, ELOB, TNPO1,
PLEKHM1P1, KMT2A, NR2C2, UBR5, MTND5P29, EPPIN, ATP5MC2, RBL2, FAU, ZNF358, PRKDC, ZNF451, ADAMTSL3, ITPR2, RBM15, KDM5A, FGF13, AKAP11, ARL6IP4, CCDC144A, ZNF717, ARFGEF1, PHF21A, AP2S1, HYCC2,
MIPOL1, COX5B, MON2, DDX60L, GADD45GIP1, ZSCAN30, CYB5R3, TMPPE, CHD9, RNF187, TEX9, DCHS2, CDC42EP1, VCPIP1, PRR14L, CLASP2, LCOR, ASTN2, PFN1P2, WHAMMP3, TMED9, CFAP69, FYB1, RPLP1, TCAF2
